GO term: positive regulation of chemokine (C-X-C motif) ligand 1 production
Species: Mus musculus
Database: Gene Ontology annotations
Description: Any process that activates or increases the frequency, rate or extent of chemokine (C-X-C motif) ligand 1 production.
Identifier: GO:2000340
Synonyms: positive regulation of CXCL1 production; positive regulation of KC production; positive regulation of keratinocyte derived chemokine production; positive regulation of SCYB1 production
Parent terms: is a positive regulation of chemokine production; is a regulation of chemokine (C-X-C motif) ligand 1 production
Regulates: positively regulates chemokine (C-X-C motif) ligand 1 production
Aspect: biological process
Evidence codes: IDA direct assay; IEA electronic annotation; IMP mutant phenotype; ISO sequence orthology

Genes annotated directly (5):
- Il17a (interleukin 17A): involved in, IDA PMID:18025225; IEA; ISO
- Il17f (interleukin 17F): involved in, IEA; ISO
- Il17ra (interleukin 17 receptor A): involved in, IEA; ISO
- Tirap (toll-interleukin 1 receptor (TIR) domain-containing adaptor protein): involved in, IMP PMID:16301656
- Trpv4 (transient receptor potential cation channel, subfamily V, member 4): involved in, IMP (occurs in adipocyte; part of positive regulation of ERK1 and ERK2 cascade) PMID:23021218
